Organism: Mus musculus
Source: Gene Ontology annotations
Aspect: molecular function
Evidence codes: IDA direct assay; IEA electronic annotation; IMP mutant phenotype; ISO sequence orthology; ISS sequence or structural similarity

Genes annotated directly (6):
- Ackr2: enables, ISS; IEA; ISO
- Ackr5: enables, IMP PMID:33875597; IDA PMID:37554323; ISO
- Ctla4 (cytotoxic T-lymphocyte-associated protein 4): enables, ISS; ISO
- Npr3: enables, ISO
- Tnfrsf10b: enables, ISO
- Trem1: enables, ISO

Complexes and other annotated entities (1):
- Osteoprotegerin complex: enables, IDA PMID:9168977

GO term: receptor decoy activity
Binding and sequestering a specific receptor ligand to prevent it from binding to its regular receptor.
Identifier: GO:0140319
Synonyms: decoy receptor
Parent terms: is a molecular sequestering activity
